Disease: autosomal recessive intellectual developmental disorder 68
Species: Rattus norvegicus
Database: Alliance of Genome Resources disease annotations
Description: An autosomal recessive intellectual developmental disorder that has material basis in homozygous mutation in the TRMT1 gene on chromosome 19p13.
Identifier: DOID:0081229
Synonyms: mental retardation, autosomal recessive 68; MRT68; TRMT1-related condition
Parent terms: is a autosomal recessive intellectual developmental disorder
Evidence codes: IEA electronic annotation

Associated genes (1):
- Trmt1 (tRNA methyltransferase 1): implicated via orthology, IEA based on TRMT1 (Hsa)
